Cell type: Epithelial cell, Esophagus
Species: Mus musculus
Database: CellMarker 2.0
Cell Ontology: CL:0000066
Papers: Integration of single-cell transcriptomes and chromatin landscapes reveals regulatory programs driving pharyngeal organ development. Nature communications 2022 (PMID 35075189)
Tissue: Esophagus
Condition: normal

Marker genes (3):
- Krt1541: experiment (PMID 35075189)
- Sox2 (SRY (sex determining region Y)-box 2): experiment (PMID 35075189)
- Trp63 (transformation related protein 63): experiment (PMID 35075189)
